Gene list: PMC5819162-12864 2018 4533 MOESM10 ESM.xlsx-Lumina HER2-Negative Genes ERBB2
Species: Homo sapiens
Database: Enrichr library Rummagene kinases
Study: PMC5819162
Set type: gene sets mined from supplementary tables of open-access papers
Resource: https://rummagene.com/

Genes (40):
LYL1, GBP1, SPRY2, SLFN12L, APLF, POGLUT2, PLCXD2, AKR1B1, SH3RF3, NFE2L2, ZNF354C, NFIX, UGGT2, CLDND1, SLFN12, ATG4C, APOBEC3H, GBP2, APOBEC3G, AGPS, LHFPL6, LRRC8C, SP140, ATP10D, ROBO3,
ADCY7, RECK, GBP3, COL4A1, CCDC80, APOBEC3F, AKT3, APOBEC3B, APOBEC3D, SP140L, EVA1A, SLC9A6, RIN3, SP100, FSTL1
